negative regulation of transcription of nucleolar large rRNA by RNA polymerase I
Sus scrofa, Gene Ontology annotations

Any process that stops, prevents or reduces the frequency, rate or extent of transcription of nuclear large rRNA transcript mediated by RNA polymerase I.

Identifier: GO:1901837
Synonyms: down regulation of transcription of nuclear large rRNA transcript from RNA polymerase I promoter; down regulation of transcription of nuclear rRNA large Pol I transcript; down-regulation of transcription of nuclear large rRNA transcript from RNA polymerase I promoter; down-regulation of transcription of nuclear rRNA large Pol I transcript; downregulation of transcription of nuclear large rRNA transcript from RNA polymerase I promoter; downregulation of transcription of nuclear rRNA large Pol I transcript
Parent terms: is a negative regulation of transcription by RNA polymerase I; is a regulation of transcription of nucleolar large rRNA by RNA polymerase I
Regulates: negatively regulates nucleolar large rRNA transcription by RNA polymerase I
Aspect: biological process
Evidence codes: IBA biological aspect of ancestor; IEA electronic annotation

Genes annotated directly (4):
- CREBBP (CREB binding protein): involved in, IEA
- MACROH2A1 (macroH2A.1 histone): involved in, IBA
- MACROH2A2 (macroH2A.2 histone): involved in, IBA; IEA
- NOP53 (NOP53 ribosome biogenesis factor): involved in, IEA
